Kinase: MLK1 (mitogen-activated protein kinase kinase kinase 9)
Species: Homo sapiens
Database: KEA3, The Kinase Library library
Content: substrates predicted from peptide-array kinase motifs

Predicted substrates (820):
NAT10, ERCC6L, EEF2K, AKAP6, TSC22D4, SART1, FLNC, KIN, NUP107, ARHGDIA, MIGA2, VPS72, PACSIN2, SRSF5, MLLT3, SP100, SRSF4, ARHGEF2, KDM1A, RBM39, PLXNA3, RAB2A, GPATCH1, UIMC1, NECTIN3,
NFKB1, BCCIP, PHIP, TSN, THRAP3, FANCD2, ARHGAP21, AKAP8, GRIN1, PPP1R12A, TSC2, CLINT1, REEP2, TSC1, RPP30, BANF1, KCNA5, EFCAB14, CAV2, RIF1, LDHC, NOC2L, ZNF608, ASXL2, NF2,
MKI67, GCN1, CPSF7, HNRNPA2B1, BORA, BNIP3L, LDHA, PELI1, CWF19L2, ASPM, MAP3K7, RBM8A, GNA15, BCL9L, YBX3, NHSL1, CD6, EVI2B, SLC12A5, MC4R, ADORA2A, KAT7, GMPR2, PTGDR2, HYCC1,
DCP1A, KLF10, FSCN1, ITPRID2, SERPINH1, SGIP1, SUPT16H, CABIN1, ATN1, THOC5, PIMREG, RGPD8, MED1, PTPRA, NPM1, AKAP7, ZCCHC17, ZNF407, PACSIN3, JUP, FYRD1, CHMP1A, ZC3HC1, MOV10, TERF2IP,
CDK12, ZIC5, STK38L, FRMD4B, HNRNPA1, PRRC2C, BCL11B, SREK1, JAK1, MAGEB2, BLVRA, PDAP1, KCNMB4, MORC3, MARVELD2, FGD6, ZRANB2, ZC3H13, DVL3, PPP1R12C, ZIC2, IRS4, SNAP23, COBLL1, NKX3-1,
TRIOBP, CDK11A, ADGRA2, CDCA5, CTDP1, SHC1, TAF6L, PARP4, NHSL3, PCM1, TCP11L1, DHX15, CCDC9, ARHGAP26, SRRM2, SRSF2, TRAF3, RANBP2, ZNF507, PPM1G, OSBPL11, BIRC6, TSPYL2, LMCD1, ETHE1,
RWDD4, TCOF1, EBNA1BP2, AKTIP, EHD1, PAF1, SYNE2, HSPB1, ZNF638, TFPT, TUBG2, NOPCHAP1, HSP90B1, SASH3, WDR37, EP400, TPX2, ARHGAP18, SYNM, SEPHS1, HOOK2, BLM, FOXK2, SRSF8, NEK6,
REPS1, CSDE1, KIF2C, HOXA9, ZNF592, CLK3, GIT2, TMPO, FXYD1, NFATC4, CDC42EP1, SSRP1, SNRPC, TTN, INTS9, KMT2A, ANK3, SYT11, CBX8, TIA1, BAIAP2L2, HNRNPC, SLC38A4, EFR3B, STX6,
PPP1R16B, DBN1, MAP7D3, ZNF24, DDX56, RNF40, TGM2, PLXNB2, PKMYT1, KCNK12, TRMT11, ANLN, QKI, SRL, MTF2, TOPBP1, HNF4A, PLD2, TERF2, ABCF2, GPATCH11, TCEA1, DERL1, TBC1D4, SLC45A4,
RBM14, EFR3A, REV3L, RPS27L, VASP, HDGFL2, FHDC1, CASP7, BDP1, CUL4B, MTCL2, PTPRB, ADRA2A, TACC2, PLEKHA5, GNAI3, PALM2AKAP2, PDXDC1, TCF25, MAD1L1, CLIC1, PPM1H, HECTD1, GNAT3, NOP58,
EIF3A, ATP2B1, RACGAP1, USP43, SLC3A2, KIAA1143, RPS3, OXR1, FMNL2, NRF1, RALGAPB, DDX5, DHX16, APTX, CDK13, PEAK1, LLGL1, MYO3A, PRP4K, BCORL1, GJA1, EP300, SCRIB, MYOM1, BOD1L1,
HSPB8, NRBF2, MKNK2, RPS14, ACTA2, PARD3, FARP2, CCSER1, DDX20, MYBPC1, SERF2, VTN, ADCY9, TICRR, NUP98, DRD2, NFIX, TRMO, TTF1, GPKOW, HNRNPUL2, ARF1, SYNPO2, SNAP25, CD226,
MYBBP1A, PTPN7, HMGB1, PSEN1, PLXNB1, NFKB2, EPHA2, FAM133B, KHSRP, TGM1, TTBK1, KIT, LRRFIP1, TRAT1, CYP3A7-CYP3A51P, ORC2, BORCS6, ECT2, SLCO4A1, CHD8, SLC25A3, RRP15, RPS11, PLIN4, BAIAP2L1,
ROCK1, RBM25, SEC22B, GIGYF2, ERCC5, SRSF7, PHF6, STX4, STK26, PDLIM3, KNG1, ZNF830, RTTN, XRN1, COL17A1, GNAI2, CLDN10, DTL, CALD1, KCTD3, SPEN, NEBL, SUDS3, FRMD8, SRF,
TP53, PEAR1, RSL1D1, MISP3, SLU7, TRA2B, SPTAN1, TNS2, NUCKS1, RNMT, FASN, CDYL, SFPQ, TMA16, KCNJ8, KNOP1, CDR2L, RASAL3, GRAMD1A, NELFE, FAM219A, EIF2S2, HTT, TOR4A, PIK3AP1,
GOPC, PACC1, FXR2, PRR15L, PALS1, C2CD2, PARD3B, ACTG2, PLXNA2, PBX2, AQP9, MYH6, EPS8, RANBP10, AKAP12, ABCC5, MAP7, BRD1, PRDM10, PPP1R18, SLC18A2, PTPN6, PREX1, CHGB, SLC12A7,
GYPC, CENPK, NHEJ1, VCP, UNK, DYNC1LI2, MYH2, RPS15, NCAPH2, LDHB, CDK11B, FAM171B, LETM1, ZSWIM8, CA2, SPN, PALS2, ADGRL2, PKD2, UFD1, ARHGEF11, RAB2B, LDB1, LDHAL6A, NFE2L2,
USP37, BCLAF1, MYO18A, FRK, DAB2, FRYL, CEP170, CCNH, NUMA1, PDHA1, RBM26, H1-10, DIAPH1, AFAP1L2, ADRA1A, TUBG1, RGPD5, GRB2, CDK16, OPRM1, BUD13, INCENP, PTMA, LRP6, DCUN1D5,
EIF5B, SLC2A13, POLR1G, PDHA2, GPM6A, PPHLN1, KTN1, IFI16, NF1, HEXIM1, MAP3K3, ANKRD17, RBL2, PRPF40A, RRP1B, KCNQ1, FGF2, ADRA1D, ATP8B1, RALGPS2, ZIC1, ERCC6L2, SCAF1, OSBPL1A, ARHGEF26,
HASPIN, CHEK2, BIVM-ERCC5, CDC42EP4, ATP2B2, RAI14, CERT1, DGKD, RCN2, ITSN1, LMNA, FLNA, NUMB, CENPC, CDKN1A, NOL10, ADD1, PDGFRA, MYO5B, CYP3A4, KIF13A, CKMT2, IMMT, KIF24, SMARCC1,
PLK1, SUGT1, PA2G4, LRPPRC, TJP1, CBX4, HSP90AB1, SHB, AHR, PLXNA1, FAM193A, RASGEF1A, PLD1, POLD1, TOP1, NIFK, MYH7, LMO7, NEB, TIAL1, DDX10, PLEKHA3, KIF20A, BAD, AURKB,
RCC1, BCL11A, GNAT2, RPS27, FIP1L1, ERC1, TRAPPC14, CREB1, LBR, CASKIN2, WASHC1, TMEM38A, EPB41L2, YES1, NEDD4, LTB4R, C2CD2L, FYB1, LMNB1, TRA2A, XPA, SRC, MAPT, CSNK2A2, NAP1L5,
SF3B2, PTGES3, RASA1, CSPG4, TAF2, ARHGAP17, SNRK, PHF3, AHNAK, PLEKHG4, RPL10, RNF34, ARHGAP19, EZH1, TNRC6C, EAPP, DGKG, NCF4, BARD1, TRIM9, SEC16A, CYS1, SSH1, RASAL2, NAA38,
MTX3, FMNL3, ATRX, STK39, KCNH2, MADD, CDCA2, PPP4R3B, CHAMP1, LSM6, NFXL1, SRGAP2, SETD2, SLTM, CCDC8, MYH1, NMNAT1, ABHD11, WAPL, SSX2IP, SH3GL1, FOXM1, CTR9, CEP170B, PNP,
CAMSAP3, LMNB2, FAM110A, GSDMD, BCL10, SLC4A1AP, RHBDF2, HAUS8, ARHGAP11A, PLXNA4, GNAI1, ZGPAT, SMARCD3, APIP, CDCA7, ADCY5, CEP131, CHD1, STK4, TNS3, LRCH1, EML4, PRM2, USP32, DKC1,
PIP5K1A, RNF214, LIMA1, IRS2, SF1, NCF1, SH2D4A, FKBP15, NOTCH2, MCM2, RASSF1, SLC20A1, ADNP, TRIP12, TNS1, ELF1, LYAR, RSF1, SIPA1L2, SH3BP4, FNBP1, MYH13, EEPD1, AURKA, PLIN5,
SCNM1, MET, SYNGAP1, BMS1, PGBD3, BLTP2, RPL7, EPS8L1, MCM4, KIF11, DUS2, PRKD1, PRKCA, WDR11, TREML1, KIDINS220, FGD3, NUSAP1, GPRC5A, CYP3A5, ARF3, FXR1, FOXJ2, CYTH3, PAK1IP1,
KIAA0930, GNAT1, KIAA1328, NOTCH4, ZBTB21, MBNL2, PPP6R3, HDAC9, GRIA1, RANGAP1, ORAI1, CYP3A7, MAP4K2, PPFIBP1, PCLAF, PRKDC, RET, DOT1L, KATNIP, PRKD2, CHAF1A, MYPN, AMPD2, TRIP13, DOCK8,
TJP2, MACF1, MYCT1, CEP41, DST, EHBP1, P4HB, LY75, TOPORS, FOXK1, TRPM7, KIF14, SH3PXD2A, ACTC1, TUT7, BEND3, HPS5, KDM2B, FLOT1, PDCD11, COIL, CYTH2, STXBP1, DNTTIP2, CORO1B,
STON2, RASIP1, HERC1, ESF1, ZDHHC5, KMT2E, MYL9, MDFIC, RBM34, TC2N, SACK1H, TBC1D5, CTNNA1, PRKD3, TP63, PPP2R5A, RNF213, POLDIP3, FKBP3, LRCH2, VPS13B, STK38, PLEKHA6, UTP15, ABCC9,
JUNB, DMAP1, CASR, SIPA1L1, KCNQ5, CLCN1, NUP35, PTDSS1, PIK3C2A, BUB3, YTHDC1, SRCAP, ADAM15, LUC7L2, KIF3A, DDX3X, OTUD4, IRS1, DYNC1H1, NOS3, MYO9B, ZC3H14, PRUNE2, VRK2, HDGF,
ICE1, MCMBP, SLC9A1, ILF3, MBNL1, SPAG9, ACTG1, ARFGEF2, HPSE, ACTB, AFF1, SF3B1, FEN1, MXRA7, ACTA1, CHD1L, TRPM8, MAP1S, FCHO1, MPP2, MIS18BP1, PDE3A, CKAP2, DLGAP1, ATP2B4,
CHD6, BAG2, SNRNP27, PPP2R5D, AKAP1, PKP2, CCDC85C, VDR, PPIP5K2, SVIL, PER1, WNK1, SRRM1, UVRAG, SHROOM2, LEO1, ASMTL, RGPD6, PHC3, HNRNPA3
